Organism: Homo sapiens
Source: Harmonizome dataset Sanger Dependency Map Cancer Cell Line Proteomics
Set type: cell line
Association: gene-cell line associations by differential expression of genes across cell lines
Measurement: protein expression by mass spectrometry

Higher abundance (99):
MANF, PDLIM1, GRAP2, GLRX, COX6B1, MAGEA10, NFKB1, NEDD1, CASP6, HAUS4, IL16, SUGT1, SMAP2, PTPN6, CHMP4A, RPS24, TGM3, MED21, CASP3, POP4, IGKC, AGPAT5, FAM120B, CORO1A, EVI2B,
CCDC81, MEF2B, PRKD2, SRA1, LAP3, RNGTT, EPB41L3, PPIL3, STK38L, WAC, TMSB4X, C11orf16, FNBP1, ZC3H8, EIF5A, STK4, CUEDC2, OSBPL9, MCM5, RAB8A, PSME2, SH3KBP1, RAB27A, UBE2G1, PLS1,
FAIM, MBD2, MRPL20, ARRB2, COG3, TFDP1, CCS, MTDH, PSMG1, PTP4A1, SERPINA10, EML4, LCP1, IGHG1, ORC1, CDV3, ATP1A3, RASA1, RPL17, TXNDC5, ERAP1, BID, NAGK, KRABD3, FCER2,
OASL, DNAH8, PRKAB1, TDRD3, HSD17B11, CSK, PITPNM1, CAB39, SUB1, SND1, PRDM15, CASP7, RPS10, SH3RF1, CD300A, CPOX, WRAP53, PDCD4, EFL1, PLEK, EMC6, GEMIN2, ABHD14B, COMMD2

Lower abundance (100):
- NDC80 (NDC80 kinetochore complex component)
- PKP4 (plakophilin 4)
- ARSA (arylsulfatase A)
- SP1 (Sp1 transcription factor)
- LEMD2 (LEM domain nuclear envelope protein 2)
- PURB (purine rich element binding protein B)
- CAPN2 (calpain 2)
- SFXN3 (sideroflexin 3)
- POLG2 (DNA polymerase gamma 2, accessory subunit)
- BZW2 (basic leucine zipper and W2 domains 2)
- PRC1 (protein regulator of cytokinesis 1)
- CYFIP1 (cytoplasmic FMR1 interacting protein 1)
- GFER (growth factor, augmenter of liver regeneration)
- FLNB (filamin B)
- JAK1 (Janus kinase 1)
- ISCA1 (iron-sulfur cluster assembly 1)
- SBNO1 (strawberry notch homolog 1)
- DYNC2H1 (dynein cytoplasmic 2 heavy chain 1)
- ANO6 (anoctamin 6)
- MECP2 (methyl-CpG binding protein 2)
- HIPK2 (homeodomain interacting protein kinase 2)
- FADD (Fas associated via death domain)
- TMEM132A (transmembrane protein 132A)
- S100A11 (S100 calcium binding protein A11)
- SCAMP4 (secretory carrier membrane protein 4)
- EPN3 (epsin 3)
- VPS18 (VPS18 core subunit of CORVET and HOPS complexes)
- CTSB (cathepsin B)
- OSBPL3 (oxysterol binding protein like 3)
- SLC27A3 (solute carrier family 27 member 3)
- BCL3 (BCL3 transcription coactivator)
- ZFR (zinc finger RNA binding protein)
- PHKA2 (phosphorylase kinase regulatory subunit alpha 2)
- MYO6 (myosin VI)
- AP2A2 (adaptor related protein complex 2 subunit alpha 2)
- IKZF1 (IKAROS family zinc finger 1)
- CDC45 (cell division cycle 45)
- ALOX5 (arachidonate 5-lipoxygenase)
- TJP2 (tight junction protein 2)
- NUFIP1 (nuclear FMR1 interacting protein 1)
- CEP55 (centrosomal protein 55)
- ATP2B3 (ATPase plasma membrane Ca2+ transporting 3)
- KMT2A (lysine methyltransferase 2A)
- SSBP3 (single stranded DNA binding protein 3)
- STX12 (syntaxin 12)
- MNAT1 (MNAT1 component of CDK activating kinase)
- APP (amyloid beta precursor protein)
- TPBG (trophoblast glycoprotein)
- ASPH (aspartate beta-hydroxylase)
- TNFAIP2 (TNF alpha induced protein 2)
- GIPC1 (GIPC PDZ domain containing family member 1)
- TMEM223 (transmembrane protein 223)
- TSC2 (TSC complex subunit 2)
- BAG1 (BAG cochaperone 1)
- LEO1 (LEO1 component of Paf1/RNA polymerase II complex)
- KRT75 (keratin 75)
- AHSG (alpha 2-HS glycoprotein)
- NME7 (NME/NM23 family member 7)
- ACTR10 (actin related protein 10)
- SNX15 (sorting nexin 15)
- AHNAK (AHNAK nucleoprotein)
- TBC1D10A (TBC1 domain family member 10A)
- FAM184B (family with sequence similarity 184 member B)
- CNTN5 (contactin 5)
- ZNF316 (zinc finger protein 316)
- FLNA (filamin A)
- SDF2 (stromal cell derived factor 2)
- DAPK1 (death associated protein kinase 1)
- CD151 (CD151 molecule (Raph blood group))
- KIF1C (kinesin family member 1C)
- DDX49 (DEAD-box helicase 49)
- PIGG (phosphatidylinositol glycan anchor biosynthesis class G (EMM blood group))
- PPP2R5C (protein phosphatase 2 regulatory subunit B'gamma)
- MBD3 (methyl-CpG binding domain protein 3)
- NUBPL (NUBP iron-sulfur cluster assembly factor, mitochondrial)
- PWWP2A (PWWP domain containing 2A)
- TBC1D13 (TBC1 domain family member 13)
- EXOC8 (exocyst complex component 8)
- NEU1 (neuraminidase 1)
- CTU1 (cytosolic thiouridylase subunit 1)
- BET1 (Bet1 golgi vesicular membrane trafficking protein)
- MEAF6 (MYST/Esa1 associated factor 6)
- HELZ2 (helicase with zinc finger 2)
- NNMT (nicotinamide N-methyltransferase)
- ITM2C (integral membrane protein 2C)
- KIAA0319L (KIAA0319 like)
- SYNJ2BP (synaptojanin 2 binding protein)
- F11R (F11 receptor)
- CTNNA1 (catenin alpha 1)
- SCUBE1 (signal peptide, CUB domain and EGF like domain containing 1)
- TIMM17A (translocase of inner mitochondrial membrane 17A)
- AGPAT1 (1-acylglycerol-3-phosphate O-acyltransferase 1)
- CTTN (cortactin)
- CHD8 (chromodomain helicase DNA binding protein 8)
- PAK4 (p21 (RAC1) activated kinase 4)
- KLC2 (kinesin light chain 2)
- SCAMP1 (secretory carrier membrane protein 1)
- ADD1 (adducin 1)
- ITGB8 (integrin subunit beta 8)
- CELF1 (CUGBP Elav-like family member 1)

Gene set: IM-9
cell line derived from Non-Cancerous Normal (Cell Model Passports, SIDM00632)
Link: https://cellmodelpassports.sanger.ac.uk/passports/SIDM00632
